positive regulation of DNA-templated transcription
Rattus norvegicus, Gene Ontology annotations

Any process that activates or increases the frequency, rate or extent of cellular DNA-templated transcription.

Identifier: GO:0045893
Synonyms: positive regulation of cellular transcription, DNA-dependent; positive regulation of transcription, DNA-dependent; positive regulation of transcription, DNA-templated; up regulation of transcription, DNA-dependent; up-regulation of transcription, DNA-dependent; upregulation of transcription, DNA-dependent
Parent terms: is a regulation of DNA-templated transcription; is a positive regulation of RNA biosynthetic process
Regulates: positively regulates DNA-templated transcription
Child terms with annotated genes: positive regulation of DNA-templated transcription, elongation (35); positive regulation of mating-type specific transcription, DNA-templated (1); positive regulation of transcription by RNA polymerase I (27); positive regulation of transcription by RNA polymerase II (1305); positive regulation of transcription by RNA polymerase III (22); carbon catabolite activation of transcription (6); positive regulation of termination of DNA-templated transcription (5); positive regulation of transcription by transcription factor localization (1); positive regulation of piRNA transcription (1); positive regulation of miRNA transcription (58); positive regulation of mitochondrial transcription (3); positive regulation of DNA-templated transcription initiation (59)
Aspect: biological process
Further genes annotated only to more specific terms: 943
Evidence codes: IBA biological aspect of ancestor; IDA direct assay; IEA electronic annotation; IGI genetic interaction; IMP mutant phenotype; ISO sequence orthology; ISS sequence or structural similarity; TAS traceable author statement

Genes annotated directly (101):
- Aatf (apoptosis antagonizing transcription factor): involved in, IDA PMID:10580117
- Ahr (aryl hydrocarbon receptor): acts upstream of or within, ISO | involved in, ISS; IEA; ISO
- Alx1 (ALX homeobox 1): involved in, IMP PMID:12390248; IDA PMID:12929931; ISS; ISO
- Apbb1 (amyloid beta precursor protein binding family B member 1): involved in, IDA PMID:18922798; ISO
- Ar (androgen receptor): involved in, IDA PMID:10385402; IEA; ISO
- Atf5 (activating transcription factor 5): involved in, IDA PMID:19531563; IDA PMID:21212266; ISO
- Bmal1 (basic helix-loop-helix ARNT like 1): involved in, IDA PMID:22356123; ISS; ISO
- Bmp15 (bone morphogenetic protein 15): involved in, IDA PMID:12446622
- Cand1 (cullin-associated and neddylation-dissociated 1): involved in, IDA PMID:10567521
- Cdx2 (caudal type homeo box 2): involved in, IDA PMID:12223343
- Cited1 (Cbp/p300 interacting transactivator with ED-rich tail 1): involved in, IDA PMID:15843474; ISO
- Cited4 (Cbp/p300 interacting transactivator with ED-rich tail 4): acts upstream of or within, ISO | involved in, IBA
- Clock (clock circadian regulator): involved in, IDA PMID:22356123; ISS; ISO
- Eaf2 (ELL associated factor 2): acts upstream of or within, ISO | involved in, ISS
- Egr1 (early growth response 1): acts upstream of or within, ISO | involved in, IMP PMID:16849326; ISO
- Ep300 (EP300 lysine acetyltransferase): acts upstream of or within, ISO | involved in, IMP PMID:19057620; ISO
- Esr2 (estrogen receptor 2): involved in, IDA PMID:15564578; ISO
- Esrra (estrogen related receptor, alpha): involved in, IMP PMID:17170100
- Fev (FEV transcription factor, ETS family member): involved in, IDA PMID:9468386
- Fosl1 (FOS like 1, AP-1 transcription factor subunit): involved in, IDA PMID:12371906
- Fosl2 (FOS like 2, AP-1 transcription factor subunit): involved in, IDA PMID:11340164; ISO
- Foxo1 (forkhead box O1): acts upstream of or within, ISO | involved in, IDA PMID:17916612; ISO
- Gata4 (GATA binding protein 4): acts upstream of or within, ISO | involved in, IEA; ISS; ISO
- Gata6 (GATA binding protein 6): acts upstream of or within, ISO | involved in, IEA; ISS; ISO
- Ghrh (growth hormone releasing hormone): involved in, IDA PMID:14664705
- Hmga2 (high mobility group AT-hook 2): involved in, IMP PMID:9311991; IEA; ISO
- Hmgb2 (high mobility group box 2): involved in, IMP PMID:1525238; ISO
- Hmgb2l1 (high mobility group box 2-like 1): involved in, IMP PMID:1525238; ISO
- Hmgb2l2 (high mobility group box 2 like 2): involved in, IMP PMID:1525238; ISO
- Hnf1a (HNF1 homeobox A): acts upstream of or within, ISO | involved in, IEA; ISS; ISO
- Hnf1b (HNF1 homeobox B): acts upstream of or within, ISO | involved in, IEA; ISO; ISS PMID:1677179
- Id2 (inhibitor of DNA binding 2): involved in, ISS (has input UniProtKB:P35428); ISO
- Il4 (interleukin 4): involved in, IDA PMID:11572871; IBA; ISO
- Jak2 (Janus kinase 2): involved in, IMP PMID:15322111
- Jun (Jun proto-oncogene, AP-1 transcription factor subunit): involved in, IDA PMID:16582099; ISO
- Kars1 (lysyl-tRNA synthetase 1): involved in, IMP PMID:19524539; IEA; ISO
- Klf2 (KLF transcription factor 2): acts upstream of or within, ISO | involved in, IMP PMID:15540987; ISS; IEA; ISO
- LOC100363472 (nuclear receptor-binding factor 2-like): involved in, IDA PMID:10786636
- Map3k1 (mitogen-activated protein kinase kinase kinase 1): involved in, IMP PMID:20128690
- Mapk1 (mitogen activated protein kinase 1): involved in, IMP PMID:19524539
- Mapk9 (mitogen-activated protein kinase 9): involved in, IMP PMID:15504737
- Mef2a (myocyte enhancer factor 2a): acts upstream of or within, ISO | involved in, IMP PMID:17696759; IEA
- Mef2c (myocyte enhancer factor 2C): acts upstream of or within, ISO | involved in, IMP PMID:17696759; IDA PMID:19654000; ISO
- Mef2d (myocyte enhancer factor 2D): acts upstream of or within, ISO | involved in, IMP PMID:17696759; IEA
- Mllt11 (MLLT11, transcription factor 7 cofactor): involved in, ISS; IBA; IEA
- Myc (MYC proto-oncogene, bHLH transcription factor): involved in, IDA PMID:18818310; ISS; ISO
- Myrf (myelin regulatory factor): involved in, IBA; ISO
- Nfatc3 (nuclear factor of activated T-cells 3): involved in, IMP PMID:15016802
- Nfia (nuclear factor I/A): involved in, IDA PMID:18602130; IEA
- Nfib (nuclear factor I/B): involved in, TAS PMID:10521600; IEA; ISO
- Nkx2-1 (NK2 homeobox 1): acts upstream of or within, ISO | involved in, IDA PMID:12441357; IDA PMID:22356123; IMP PMID:9425125; ISO
- Nolc1 (nucleolar and coiled-body phosphoprotein 1): involved in, IDA PMID:8972203; IDA PMID:9553145
- Notch1 (notch receptor 1): acts upstream of or within, ISO | involved in, ISS; IEA; ISO
- Nr1d1 (nuclear receptor subfamily 1, group D, member 1): involved in, IDA PMID:22425774; ISO
- Nr5a1 (nuclear receptor subfamily 5, group A, member 1): acts upstream of or within, ISO | involved in, IMP PMID:12697699; ISO
- Nrbf2 (nuclear receptor binding factor 2): involved in, IDA PMID:10786636
- Nrbf2l1 (nuclear receptor binding factor 2 like 1): involved in, IDA PMID:10786636
- Pcbd1 (pterin-4 alpha-carbinolamine dehydratase 1): acts upstream of or within, IDA PMID:1763325
- Pdgfb (platelet derived growth factor subunit B): involved in, IDA PMID:18723570; ISO
- Pdx1 (pancreatic and duodenal homeobox 1): acts upstream of or within, ISO | involved in, IMP PMID:18253862
- Pgr (progesterone receptor): acts upstream of or within, ISO | involved in, IDA PMID:8344215; IEA
- Phf5a (PHD finger protein 5A): involved in, IDA PMID:12810571
- Pias1 (protein inhibitor of activated STAT, 1): involved in, IMP PMID:16135793
- Pias2 (protein inhibitor of activated STAT, 2): acts upstream of or within, ISO | involved in, IMP PMID:9920921
- Pou1f1 (POU class 1 homeobox 1): acts upstream of or within, ISO | involved in, IDA PMID:8370519
- Pou3f3 (POU class 3 homeobox 3): acts upstream of or within, IGI with Sox11 PMID:9632656 | involved in, IMP PMID:15713637; ISS; ISO
- Ppara (peroxisome proliferator activated receptor alpha): acts upstream of or within, ISO | involved in, IDA PMID:16280383; ISS; IEA; ISO
- Ppargc1a (PPARG coactivator 1 alpha): acts upstream of or within, ISO | involved in, IMP PMID:16139565; ISO
- Psmc3ip (PSMC3 interacting protein): involved in, IDA PMID:11739747
- Psmd9 (proteasome 26S subunit, non-ATPase 9): involved in, IDA PMID:10567574; IDA PMID:16293776
- Ptf1a (pancreas associated transcription factor 1a): acts upstream of or within, ISO | involved in, ISS; IEA; ISO
- Rbmx (RNA binding motif protein, X-linked): involved in, IMP PMID:17188681
- Rbpj (recombination signal binding protein for immunoglobulin kappa J region): involved in, IMP PMID:9790494; ISO
- Rfc1 (replication factor C subunit 1): involved in, IMP PMID:9826522
- Rnf4 (ring finger protein 4): involved in, IDA PMID:11319220
- Rorb (RAR-related orphan receptor B): involved in, IDA PMID:12958591; IDA PMID:9729429; ISO
- Rps6ka1 (ribosomal protein S6 kinase A1): involved in, IDA PMID:12213813; IBA
- Runx1 (RUNX family transcription factor 1): involved in, IMP PMID:19342459; ISS; ISO
- Sertad3 (SERTA domain containing 3): acts upstream of or within, ISO | involved in, IBA
- Setd7 (SET domain containing 7, histone lysine methyltransferase): involved in, IMP PMID:20930066; IBA
- Smad9 (SMAD family member 9): involved in, IDA PMID:9371779
- Sox10 (SRY-box transcription factor 10): acts upstream of or within, ISO | involved in, IDA PMID:16582099; IEA; ISO
- Sox8 (SRY-box transcription factor 8): acts upstream of or within, ISO | involved in, ISS; IEA; ISO
- Spi1 (Spi-1 proto-oncogene): acts upstream of or within, ISO | involved in, IMP PMID:10085160
- Srebf1 (sterol regulatory element binding transcription factor 1): involved in, IMP PMID:10207099; IEA; ISO
- Srebf2 (sterol regulatory element binding transcription factor 2): involved in, IMP PMID:19470373
- Srf (serum response factor): acts upstream of or within, ISO | involved in, IMP PMID:16081871; ISO
- Ss18l1 (SS18L1 subunit of BAF chromatin remodeling complex): involved in, IDA PMID:14716005
- Stat3 (signal transducer and activator of transcription 3): acts upstream of or within, ISO | involved in, ISS; IEA; ISO
- Tbp (TATA box binding protein): involved in, IDA PMID:7980586
- Tbx5 (T-box transcription factor 5): acts upstream of or within, ISO | involved in, IEA; ISS; ISO
- Tcf3 (transcription factor 3): acts upstream of or within, ISO | involved in, IDA PMID:19828133; ISS; IEA; ISO
- Thra (thyroid hormone receptor alpha): involved in, IDA PMID:2537467
- Tlr4 (toll-like receptor 4): involved in, IMP PMID:16272348
- Tox3 (TOX high mobility group box family member 3): involved in, IDA PMID:19196971
- Trip4 (thyroid hormone receptor interactor 4): involved in, IBA; ISO
- Tsg101 (tumor susceptibility 101): involved in, IDA PMID:14761944
- Ube2i (ubiquitin-conjugating enzyme E2I): involved in, IDA PMID:11812797
- Usp16 (ubiquitin specific peptidase 16): involved in, ISS; IBA; IEA; ISO
- Wt1 (WT1 transcription factor): involved in, IDA PMID:8389468; ISS; ISO
- Zfp90 (zinc finger protein 90): involved in, IMP PMID:21284946; IBA; IEA; ISO

Genes annotated directly: involved in, IEA; ISO (142):
Actr5, Afap1l2, Aire, Arid1a, Arnt2, Atf7ip, Atmin, Atoh8, Blm, Bmal2, Bmp10, Bmp7, Brpf1, Btrc, Casz1, Cd38, Cdh1, Col1a1, Cramp1, Ctcfl1, Dtx3l, Elf1, Elf2, Elf4, Eny2,
Epo, Fam170a, Fbxw11, Fezf1, Fgf10, Fli1, Fos, Foxf1, Foxh1, Foxi1, Foxk1, Foxk2, Fzd4, Fzd7, Gdf2, Hes1, Hinfp, Hoxa11, Hoxc13, Il10, Ino80, Ino80b, Ino80c, Ino80d, Inpp5k,
Irf3, Irf4, Irf6, Irf7, Kat2a, Kat6b, Kdm5a, Kdm7a, Klf1, Klf4, Kmt2e, Lhx5, Lrp5, Lrp6, Mafb, Maged1, Maml1, Map2k1, Map2k3, Mapre3, Maz, Mdfic, Mdk, Med1, Med12,
Med17, Mesp1, Mrpl12, Msl1, Msl3, Mstn, Myb, Naa15, Neurog3, Nfrkb, Niban2, Npat, Nr1h2, Nsd1, Nsd3, Parp9, Pax2, Phf8, Phip, Pim1, Pim2, Pithd1, Prkaa1, Psen1, Qrich1,
Rai1, Rara, Ret, Rfx3, Rfx6, Rfx7, Rgmb, Rnf10, Rnf20, Rsf1, Runx3, Ruvbl2, Rybp, Sall1, Six1, Smarca2, Snai1, Snx5, Sost, Sox11, Sp3, Spp1, Tada3, Tbx21, Tcf4,
Tead1, Tead2, Tead4, Tfap4, Tp63, Wnt11, Wnt7a, Xpc, Xrcc6, Yaf2, Ywhah, Zbtb48, Zfhx3, Zfp496, Zfp711, Zfpm2, Zxdc

Genes annotated directly: involved in, IEA (124):
Acss2 Actn1 Actn2 Ankrd1 Arglu1 Arid5b Arl2bp Atn1 Birc2 Brd7 Bud31 Ccar1 Ccdc124 Cd274 Churc1 Cnot6 Cnot9 Cpap Ctbp1 Dazap2 Dcc E2f5 Edf1 ENSRNOG00000068380 Eomes
Fn3krp Fus Gpbp1 Gpbp1l1 Gpbp1l2 Hcfc2 Hmbox1 Hsf5 Ing4 Jade1 Jmy LOC100361636 LOC102546572 Mak Med20 Med27 Mef2b Mga Mid2 Mms19 Mta1 Mtdh Mycbp Naca Ncoa4
Nfic Nfix Nr3c1 Nr3c2 Nup98 Nupr1 Pax5 Pdlim1 Per2 Phf2 Pkn1 Pmf1 Pml Pou2af2 Pou2af3 Prkcb Ptchd1 Pygo2 Qki Rap2c Rbm39 Rbpms Rere Rsl1 Rwdd1
Snd1 Supt3h Supt7l Tacc1 Tada1 Tada2a Tada2b Taf5l1 Taf6l Tbr1 Tbx10 Tbx15 Tbx18 Tbx19 Tbx2 Tbx22 Tbx4 Tbx6 Tbxt Tdrd3 Tle3 Trim13 Trim14 Trim15 Trim21
Trim25 Trim27 Trim31 Trim32 Trim37 Trim5 Trim52 Trim62 Trim8 Trrap Ttn Ube2l3 Usp21 Vezf1 Wbp2nl Wdr77 Wwc1 Zbtb49 Zfp335 Zfp341 Zfp410 Zfp418 Zfp445 Zfp950l6

Genes annotated directly: involved in, ISO (156):
Med16, Smarca4, Tbl1xr1, Fzd1, Mecom, Ankrd49, Ppm1a, Actl6a, Fezf2, Hdac4, Gdf6, Yap1, Sry, Bmp2, Bambi, Zkscan3, Rorc, Kcnh2, Il1b, Rnf14, Ptch1, Foxj2, Gtf2h1, Prmt2, Grem1,
Wnt5a, Zfp541, Nanog, Foxp1, Map3k5, Apoe, Trerf1, Ilk, Esrrg, Asph, Nos1, Deaf1, Tgfb1i1, Trim44, Smarcc2, Actr8, Tfpt, Calcoco1, Thrap3, Tesc, Tfap2b, Eya1, Banp, Stat1, Ilf3,
Dvl3, Zic3, Agtr2, Uchl5, Wac, Has3, Nif3l1, Foxf2, Foxe1, Acvr1, Sox4, Vhl, Sfrp1, Lhx3, Npas3, Bcl3, Bmpr1b, Stat4, Cdkn2a, Glis2, Foxm1, Zxdb, Insr, Samhd1, Cep290,
Nek4, Rest, Fgf23, Acvrl1, Tal1, Yy1, Med24, Fgf7, Ifnl1, Agt, Tbl1x, Otx2, Npas2, Smo, Brca2, Phb1, Ifnar1, Picalm, Scx, Nup62, Shc1, Mcrs1, Atad2, Tnni2, Gdf7,
Igf1r, Creb3l2, Mlxipl, Arhgef11, Creb3, Map2k2, Bloc1s2, Brd4, Ppard, Hcfc1, Ddit3, Zfp516, Ssbp3, Sry3b2, Kdm3a, Hdac1, Med14, Psrc1, Skap1, Pcbd2, Zfp281, Grhl2, Rxrb, Mycn, Fzd2,
Msl2, Egf, Ruvbl1, Zic1, Zic2, Foxc2, Med13, Ror2, Prdm11, Hnrnpab, Crlf3, Chek2, Ctcf, Usp22, Creb5, Prdm10, Ddx3x, Max, Rora, Sox2, Igf1, Tcf7l2, Mcidas, Med4, Tasp1,
Zxda, Fubp3, Nr4a3, Hhex, Smarca1, Trim16

Genes annotated directly: acts upstream of or within, ISO (75):
- Zfp287 (zinc finger protein 287)
- Mafa (MAF bZIP transcription factor A)
- Tcea1 (transcription elongation factor A1)
- Foxo4 (forkhead box O4)
- Pax3 (paired box 3)
- Trim24 (tripartite motif-containing 24)
- Wnt6 (Wnt family member 6)
- Ifng (interferon gamma)
- Tfdp1 (transcription factor Dp-1)
- Rel (REL proto-oncogene, NF-kB subunit)
- Pbxip1 (PBX homeobox interacting protein 1)
- Zfp326 (zinc finger protein 326)
- Aff1 (ALF transcription elongation factor 1)
- Nfyc (nuclear transcription factor Y subunit gamma)
- Ncoa6 (nuclear receptor coactivator 6)
- Usf2 (upstream transcription factor 2, c-fos interacting)
- Sertad1 (SERTA domain containing 1)
- Sertad2 (SERTA domain containing 2)
- Nfatc2 (nuclear factor of activated T-cells 2)
- Arnt (aryl hydrocarbon receptor nuclear translocator)
- Sohlh1 (spermatogenesis and oogenesis specific basic helix-loop-helix 1)
- Grhl3 (grainyhead-like transcription factor 3)
- Glis1 (GLIS family zinc finger 1)
- Sox17 (SRY-box transcription factor 17)
- Prkcq (protein kinase C, theta)
- Sox6 (SRY-box transcription factor 6)
- Nfkbia (NFKB inhibitor alpha)
- Nfyb (nuclear transcription factor Y subunit beta)
- Gcm1 (glial cells missing transcription factor 1)
- Pitx2 (paired-like homeodomain 2)
- Rrn3 (RNA polymerase I transcription factor RRN3)
- Hivep3 (HIVEP zinc finger 3)
- Ebf2 (EBF transcription factor 2)
- Topors (TOP1 binding arginine/serine rich protein, E3 ubiquitin ligase)
- Mrtfb (myocardin related transcription factor B)
- Rbpjl (recombination signal binding protein for immunoglobulin kappa J region-like)
- Irx6 (iroquois homeobox 6)
- Nr4a2 (nuclear receptor subfamily 4, group A, member 2)
- Ccna2 (cyclin A2)
- Sox7 (SRY-box transcription factor 7)
- Pou2f2 (POU class 2 homeobox 2)
- Rfxap (regulatory factor X-associated protein)
- Klf5 (KLF transcription factor 5)
- Mecp2 (methyl CpG binding protein 2)
- Cdk2 (cyclin dependent kinase 2)
- Men1 (menin 1)
- Pou5f1 (POU class 5 homeobox 1)
- Nr1h4 (nuclear receptor subfamily 1, group H, member 4)
- Myog (myogenin)
- Ikzf1 (IKAROS family zinc finger 1)
- Rhog (ras homolog family member G)
- Nr0b2 (nuclear receptor subfamily 0, group B, member 2)
- E2f3 (E2F transcription factor 3)
- Usf1 (upstream transcription factor 1)
- Irf8 (interferon regulatory factor 8)
- Abra (actin-binding Rho activating protein)
- Myod1 (myogenic differentiation 1)
- Myf6 (myogenic factor 6)
- Ddx5 (DEAD-box helicase 5)
- Kat2b (lysine acetyltransferase 2B)
- Ikbkb (inhibitor of nuclear factor kappa B kinase subunit beta)
- Ing1 (inhibitor of growth family, member 1)
- Tfap2d (transcription factor AP-2 delta)
- Ebf1 (EBF transcription factor 1)
- Mtf1 (metal-regulatory transcription factor 1)
- Zscan21 (zinc finger and SCAN domain containing 21)
- Hand2 (heart and neural crest derivatives expressed 2)
- Patz1 (POZ (BTB) and AT hook containing zinc finger 1)
- Ptges2 (prostaglandin E synthase 2)
- Nr4a1 (nuclear receptor subfamily 4, group A, member 1)
- Spen (spen family transcriptional repressor)
- Mrtfa (myocardin related transcription factor A)
- Scand1 (SCAN domain-containing 1)
- Smarca5 (SNF2 related chromatin remodeling ATPase 5)
- Ovol2 (ovo-like zinc finger 2)

Genes annotated directly: involved in, ISS; ISO (40):
Esr1, Cnbp, Tgfb3, Crebl2, Kat5, Foxj1, Dnajc2, Erbb4, Dlx5, Npm1, Nr1h3, Capn3, Mad2l2, Tfap2a, Foxa2, Hmga1, Nme2, Zp3, Tgfbr1, Map3k12, Ets1, Jmjd6, F2r, Rnf187, Pou3f1,
Hes5, Osr2, Kdm8, Fank1, Pax6, Lhx2, Nfkb1, Nfil3, Spin1, Map2k7, Egr2, Nr1d2, Hif1a, Brca1, Esrrb

Genes annotated directly: involved in, IBA; IEA; ISO (13):
- Atxn7l3 (ataxin 7-like 3)
- Bicra (BRD4 interacting chromatin remodeling complex associated protein)
- Cxxc1 (CXXC finger protein 1)
- Dyrk1b (dual specificity tyrosine phosphorylation regulated kinase 1B)
- Edrf1 (erythroid differentiation regulatory factor 1)
- Gpatch3 (G patch domain containing 3)
- Ino80e (INO80 complex subunit E)
- Kmt2a (lysine methyltransferase 2A)
- Med30 (mediator complex subunit 30)
- Mllt3 (MLLT3, super elongation complex subunit)
- Ndp (norrin cystine knot growth factor NDP)
- Smarcc1 (SWI/SNF related BAF chromatin remodeling complex subunit C1)
- Zfp318 (zinc finger protein 318)

Genes annotated directly: involved in, ISS; IEA; ISO (20):
- Nr1i2 (nuclear receptor subfamily 1, group I, member 2)
- Kat8 (lysine acetyltransferase 8)
- Mt3 (metallothionein 3)
- Bmp4 (bone morphogenetic protein 4)
- Gata1 (GATA binding protein 1)
- Pitx3 (paired-like homeodomain 3)
- Inhba (inhibin subunit beta A)
- Bcl10 (BCL10, immune signaling adaptor)
- Cdk5rap2 (CDK5 regulatory subunit associated protein 2)
- Nr5a2 (nuclear receptor subfamily 5, group A, member 2)
- Plcb1 (phospholipase C beta 1)
- Nr2f2 (nuclear receptor subfamily 2, group F, member 2)
- Zbtb16 (zinc finger and BTB domain containing 16)
- Pax8 (paired box 8)
- Creb1 (cAMP responsive element binding protein 1)
- Atf4 (activating transcription factor 4)
- Lyl1 (LYL1, basic helix-loop-helix family member)
- Kat6a (lysine acetyltransferase 6A)
- Chd8 (chromodomain helicase DNA binding protein 8)
- Lhx1 (LIM homeobox 1)

Genes annotated directly: acts upstream of or within, ISO | involved in, ISO (27):
Cebpb, Ebf3, Foxc1, Foxp3, Gata3, Gli2, Gli3, Il6, Ing2, Lbh, Lef1, Mitf, Myocd, Ncoa1, Nfatc1, Nkx2-5, Nkx3-1, Rela, Rnf6, Runx2, Rxra, Six4, Sox18, Tp53, Tp73,
Wnt3a, Wnt4

Genes annotated directly: involved in, ISS; IBA; ISO (6):
Cited2, Zfp423, Tp53inp2, Tp53inp1, Ilf2, Sfr1

Genes annotated directly: acts upstream of or within, ISO | involved in, IEA (11):
Etv1, Etv4, Etv5, Gata5, Hnf4g, Klf15, Klf7, Tbx20, Tbx3, Tcf12, Zbtb17

Genes annotated directly: acts upstream of or within, ISO | involved in, IEA; ISO (17):
E2f1, Elk1, Foxo3, Gli1, Hnf4a, Nfe2l2, Prdm16, Smad3, Smad4, Smarcd3, Sox9, Tbx1, Tfe3, Tfeb, Tgfb1, Tnf, Wnt1

Genes annotated directly: involved in, IBA (5):
Dyrk1a, Kmt2b, Myrfl, Wbp2, Mllt1

Genes annotated directly: acts upstream of or within, ISO | involved in, ISS; ISO (12):
- Camk4 (calcium/calmodulin-dependent protein kinase IV)
- Crebbp (CREB binding lysine acetyltransferase)
- Ctnnb1 (catenin beta 1)
- Irf1 (interferon regulatory factor 1)
- Neurod1 (neuronal differentiation 1)
- Nfya (nuclear transcription factor Y subunit alpha)
- Npas4 (neuronal PAS domain protein 4)
- Pparg (peroxisome proliferator-activated receptor gamma)
- Shh (sonic hedgehog signaling molecule)
- Smad2 (SMAD family member 2)
- Sp1 (Sp1 transcription factor)
- Trim28 (tripartite motif-containing 28)

Shown not to apply (2):
- Wt1 : involved in, ISO
- Zic5 (Zic family zinc finger 5): involved in, ISO
